Organism: Homo sapiens
Source: GenCC gene-disease validity submissions

Genes (7):
- NEXMIF (neurite extension and migration factor): supportive (unknown, Orphanet) PMID:32469098
- SLC6A1 (solute carrier family 6 member 1): supportive (unknown, Orphanet) PMID:25865495
- AP2M1 (adaptor related protein complex 2 subunit mu 1): supportive (unknown, Orphanet) PMID:31104773
- SYNGAP1 (synaptic Ras GTPase activating protein 1): supportive (unknown, Orphanet) PMID:32469098
- CHD2 (chromodomain helicase DNA binding protein 2): supportive (unknown, Orphanet) PMID:23708187
- SCN1A (sodium voltage-gated channel alpha subunit 1): supportive (unknown, Orphanet) PMID:21396429
- SLC2A1 (solute carrier family 2 member 1): supportive (unknown, Orphanet) PMID:21555602 PMID:31170314

Disease: myoclonic-astatic epilepsy
Identifier: MONDO:0016025
